# TMEM240-body (GO:0160045)

Organism: Mus musculus
Source: miEAA, GO Annotations indirect mature

microRNAs (1):
- mmu-miR-340-5p
